# 16317158-Table2

Organism: Homo sapiens
Source: Harmonizome dataset GeneSigDB Published Gene Signatures
Set type: PubMedID
Association: gene-PubMedID associations by PubMedID of publication reporting gene signature
Measurement: association by data aggregation

Genes (14):
AHR CCN2 CSE1L ECT2 H1-0 HIF1A HSPE1 KPNA6 LHX1 MCL1 NAP1L4 SREBF2 THBS1 TJP1

Study: PMID:16317158
Link: http://genesigdb.org/genesigdb/signaturedetail.jsp?signatureId=16317158-Table2
